# nodal signaling pathway

Organism: Macaca mulatta
Source: Gene Ontology annotations
Aspect: biological process
Evidence codes: IBA biological aspect of ancestor; IEA electronic annotation

The series of molecular signals initiated by nodal protein binding to an activin receptor on the surface of a target cell, and ending with the regulation of a downstream cellular process, e.g. transcription.

Genes annotated directly (3):
- NODAL (nodal growth differentiation factor): involved in, IBA; IEA
- CFC1 (cryptic, EGF-CFC family member 1): involved in, IBA
- CRIPTO (cripto, EGF-CFC family member): involved in, IBA; IEA

Genes annotated directly: involved in, IEA (6):
- ACVR1B (activin A receptor type 1B)
- NOG (noggin)
- CITED2 (Cbp/p300 interacting transactivator with Glu/Asp rich carboxy-terminal domain 2)
- ACVR1C (activin A receptor type 1C)
- SMAD2 (SMAD family member 2)
- SMAD3 (SMAD family member 3)

Identifier: GO:0038092
Synonyms: nodal signaling; nodal signalling pathway
Parent terms: is a activin receptor signaling pathway
